Organism: Homo sapiens
Source: Harmonizome dataset HMDB Metabolites of Enzymes
Set type: metabolite
Association: protein-metabolite associations by manual literature curation
Measurement: association by literature curation

Genes (10):
S100A4, ADRA1A, CALM1, TNNC1, DRD2, XDH, UGT1A4, ABCB1, CALY, CYP1A2

Gene list: Trifluoperazine
A member of the class of phenothiazines that is phenothiazine having a trifluoromethyl subsitituent at the 2-position and a 3-(4-methylpiperazin-1-yl)propyl group at the N-10 position. (Chemical Entities of Biological Interest Ontology, CHEBI_45951)
Link: http://www.hmdb.ca/metabolites/HMDB14969
